Organism: Homo sapiens
Source: DisGeNET, all sources
Class: Disease or Syndrome

Score below 0.1, mostly text-mined (10):
- TTR (transthyretin)
- GABPA (GA binding protein transcription factor subunit alpha)
- GNAO1 (G protein subunit alpha o1)
- HCRT (hypocretin neuropeptide precursor)
- HLA-DQB1 (major histocompatibility complex, class II, DQ beta 1)
- HLA-DQB2 (major histocompatibility complex, class II, DQ beta 2)
- NFE2L2 (NFE2 like bZIP transcription factor 2)
- NOTCH3 (notch receptor 3)
- PLG (plasminogen)
- COPD (Pulmonary disease, chronic obstructive, severe early-onset)

Disease: disabling disease
UMLS: C0596452
